Organism: Homo sapiens
Source: Probes & Drugs

Targets (4):
- AURKB (aurora kinase B): biochemical pActivity 5.18
- CYP3A4 (cytochrome P450 family 3 subfamily A member 4): biochemical pActivity 6.1
- INCENP (inner centromere protein): biochemical pActivity 5.18
- TTK (TTK protein kinase): biochemical pActivity 8.56

Compound: PD083193
